# BL73 (CLSPN)

Organism: Homo sapiens
Source: Harmonizome dataset NURSA Protein Complexes
Set type: protein complex
Association: protein-protein complex associations by identification of protein in complex recovered using IP-MS
Measurement: protein complex by immuno-precipitation followed by mass spectrometry

Genes (123):
- ZBED1 (zinc finger BED-type containing 1)
- CCAR2 (cell cycle and apoptosis regulator 2)
- HSPA6 (heat shock protein family A (Hsp70) member 6)
- GAPDH (glyceraldehyde-3-phosphate dehydrogenase)
- SMC3 (structural maintenance of chromosomes 3)
- RPLP0 (ribosomal protein lateral stalk subunit P0)
- DDX17 (DEAD-box helicase 17)
- DDIT4 (DNA damage inducible transcript 4)
- RIF1 (replication timing regulatory factor 1)
- TRIP13 (thyroid hormone receptor interactor 13)
- ACTG2 (actin gamma 2, smooth muscle)
- FLG2 (filaggrin 2)
- TPR (translocated promoter region, nuclear basket protein)
- USP17L2 (ubiquitin specific peptidase 17 like family member 2)
- UBR4 (ubiquitin protein ligase E3 component n-recognin 4)
- HSPB1 (heat shock protein family B (small) member 1)
- HNRNPU (heterogeneous nuclear ribonucleoprotein U)
- DDX39A (DExD-box helicase 39A)
- LRCH1 (leucine rich repeats and calponin homology domain containing 1)
- NUMA1 (nuclear mitotic apparatus protein 1)
- EIF4G1 (eukaryotic translation initiation factor 4 gamma 1)
- HCFC1 (host cell factor C1)
- EPB41L2 (erythrocyte membrane protein band 4.1 like 2)
- IGFBP3 (insulin like growth factor binding protein 3)
- TCOF1 (treacle ribosome biogenesis factor 1)
- USP47 (ubiquitin specific peptidase 47)
- KCTD3 (potassium channel tetramerization domain containing 3)
- GATAD2A (GATA zinc finger domain containing 2A)
- DDB1 (damage specific DNA binding protein 1)
- CLASP1 (cytoplasmic linker associated protein 1)
- MYH9 (myosin heavy chain 9)
- HSPA1L (heat shock protein family A (Hsp70) member 1 like)
- TUBB4B (tubulin beta 4B class IVb)
- DIAPH3 (diaphanous related formin 3)
- FAM161A (FAM161 centrosomal protein A)
- KIF23 (kinesin family member 23)
- MTA1 (metastasis associated 1)
- EML3 (EMAP like 3)
- RFC4 (replication factor C subunit 4)
- EEF1G (eukaryotic translation elongation factor 1 gamma)
- CLASP2 (cytoplasmic linker associated protein 2)
- CCT4 (chaperonin containing TCP1 subunit 4)
- VARS1 (valyl-tRNA synthetase 1)
- GATAD2B (GATA zinc finger domain containing 2B)
- SRRT (serrate, RNA effector molecule)
- GCN1 (GCN1 activator of EIF2AK4)
- CCT7 (chaperonin containing TCP1 subunit 7)
- TUBB2A (tubulin beta 2A class IIa)
- PARP1 (poly(ADP-ribose) polymerase 1)
- ARID2 (AT-rich interaction domain 2)
- IPO9 (importin 9)
- INSR (insulin receptor)
- CLSPN (claspin)
- PRKRIP1 (PRKR interacting protein 1)
- TFG (trafficking from ER to golgi regulator)
- TUBA3E (tubulin alpha 3e)
- CHD4 (chromodomain helicase DNA binding protein 4)
- CNOT1 (CCR4-NOT transcription complex subunit 1)
- HSPA2 (heat shock protein family A (Hsp70) member 2)
- NIBAN2 (niban apoptosis regulator 2)
- PRDX6 (peroxiredoxin 6)
- TUBB7P (tubulin beta 7 pseudogene)
- EIF4A2 (eukaryotic translation initiation factor 4A2)
- EEF1A1 (eukaryotic translation elongation factor 1 alpha 1)
- TUBAL3 (tubulin alpha like 3)
- PKM (pyruvate kinase M1/2)
- SF3A1 (splicing factor 3a subunit 1)
- TUBB6 (tubulin beta 6 class V)
- MAD1L1 (mitotic arrest deficient 1 like 1)
- HNRNPK (heterogeneous nuclear ribonucleoprotein K)
- C4B (complement C4B (Chido/Rodgers blood group))
- DNM2 (dynamin 2)
- HSP90AA1 (heat shock protein 90 alpha family class A member 1)
- PCBP2 (poly(rC) binding protein 2)
- FASN (fatty acid synthase)
- XPO4 (exportin 4)
- SCRIB (scribble planar cell polarity protein)
- HSPA8 (heat shock protein family A (Hsp70) member 8)
- EIF4A3 (eukaryotic translation initiation factor 4A3)
- RPS27A (ribosomal protein S27a)
- SPTBN1 (spectrin beta, non-erythrocytic 1)
- HSPA1B (heat shock protein family A (Hsp70) member 1B)
- DDX5 (DEAD-box helicase 5)
- HSP90AB1 (heat shock protein 90 alpha family class B member 1)
- DOCK7 (dedicator of cytokinesis 7)
- TTLL8 (tubulin tyrosine ligase like 8)
- KIF4A (kinesin family member 4A)
- GTF2I (general transcription factor IIi)
- DSP (desmoplakin)
- RACGAP1 (Rac GTPase activating protein 1)
- ACTC1 (actin alpha cardiac muscle 1)
- LRCH3 (leucine rich repeats and calponin homology domain containing 3)
- PBRM1 (polybromo 1)
- TUBA1B (tubulin alpha 1b)
- TRIM28 (tripartite motif containing 28)
- KPNB1 (karyopherin subunit beta 1)
- HDAC2 (histone deacetylase 2)
- MATR3 (matrin 3)
- HDAC1 (histone deacetylase 1)
- TOP2A (DNA topoisomerase II alpha)
- DDX3Y (DEAD-box helicase 3 Y-linked)
- GTF3C5 (general transcription factor IIIC subunit 5)
- RBBP5 (RB binding protein 5, histone lysine methyltransferase complex subunit)
- LMNA (lamin A/C)
- KIF4B (kinesin family member 4B)
- METTL13 (methyltransferase 13, eEF1A N-terminus and K55)
- CDADC1 (cytidine and dCMP deaminase domain containing 1)
- HSD17B4 (hydroxysteroid 17-beta dehydrogenase 4)
- TP53BP1 (tumor protein p53 binding protein 1)
- DCD (dermcidin)
- ANLN (anillin, actin binding protein)
- SMARCC2 (SWI/SNF related BAF chromatin remodeling complex subunit C2)
- ADNP (activity dependent neuroprotector homeobox)
- TUBB (tubulin beta class I)
- PCBP1 (poly(rC) binding protein 1)
- HNRNPUL2 (heterogeneous nuclear ribonucleoprotein U like 2)
- HSPA5 (heat shock protein family A (Hsp70) member 5)
- CKAP5 (cytoskeleton associated protein 5)
- IQGAP1 (IQ motif containing GTPase activating protein 1)
- DOCK6 (dedicator of cytokinesis 6)
- EEF1A2 (eukaryotic translation elongation factor 1 alpha 2)
- ACTG1 (actin gamma 1)
- MTA2 (metastasis associated 1 family member 2)
